Organism: Macaca mulatta
Source: Gene Ontology annotations
Aspect: biological process
Evidence codes: IEA electronic annotation

Genes annotated directly: involved in, IEA (6):
BMP2 SMAD2 TEAD2 PRICKLE1 SOX4 BMP7

Further genes annotated to more specific terms (115):
NRP1 RBM24 HEY2 ISL1 TGFBR2 WNT11 TBX20 FN1 HAS2 SEMA3A LRP6 APLNR DDX5 FOXF1 PHACTR4 SFRP2 TRIM28 ZIC3 SOX9 SOX10 SEMA3F RBPJ SEMA3D SHH DCHS1
NOTCH4 GSC SNAI2 TGFBR3L ZFP64 SMAD4 SIX1 TCOF1 BMPR2 LOXL3 LOXL2 TBX2 TGFBR1 CDH2 SIX4 SMO TASOR MEOX1 ABI3BP SOX8 NODAL STAT1 HAND2 PHOX2B RADIL
HMGA2 GATA5 CDC42 TBX3 SLC39A10 WNT4 DDX17 ACVRL1 TGFB2 TAF10 JAG1 DLG5 CUL7 FOLR1 EFNA1 SIX2 CITED2 GATA4 KBTBD8 GFAP KLHL12 FRZB NRP2 OSR1 GSK3B
OTUD5 ACTC1 TGFBR3 NOLC1 PKD2 PAX1 ACTA2 WNT5A MESP1 EDNRA HIF1A CORO1C FOXC1 HTR2B RANBP3L BMPR1A NOG ROCK1 SP6 FOXD1 ERBB4 ENG EPB41L5 MSX1 SNAI1
TGFB1 SLC39A6 FGFR1 ADAMTS5 HEYL ACVR1 NOTCH1 ACTG2 CHRD EDN1 AKNA BMP4 TCF21 SEMA3C PITX2

GO term: mesenchyme development
The process whose specific outcome is the progression of a mesenchymal tissue over time, from its formation to the mature structure. A mesenchymal tissue is made up of loosely packed stellate cells.
Identifier: GO:0060485
Synonyms: mesenchymal development
Parent terms: is a tissue development; is a animal gross anatomical part developmental process; part of animal organ development
Child terms with annotated genes: endocardial cushion development (29); paraxial mesoderm development (2); lateral mesoderm development (7); mesenchymal cell differentiation (86); lung-associated mesenchyme development (1); sclerotome development (3); kidney mesenchyme development (10); mesenchyme morphogenesis (29); metanephric cortex development (1)
